# TG(16:0/20:2n6/20:1(11Z))

Organism: Homo sapiens
Source: Harmonizome dataset HMDB Metabolites of Enzymes
Set type: metabolite
Association: protein-metabolite associations by manual literature curation
Measurement: association by literature curation

Genes (34):
APOA1, APOA4, APOA5, APOB, APOC3, APOE, CD36, CEL, CES1, CETP, CPT1A, CPT1B, CPT2, DGAT1, DGAT2, LIPA, LIPC, LIPE, LIPF, LIPG, LPL, MGLL, MOGAT1, MOGAT2, MOGAT3,
MTTP, P4HB, PLB1, PNLIP, PNLIPRP1, PNLIPRP2, PNPLA3, PNPLA4, SLC27A1

Link: http://www.hmdb.ca/metabolites/HMDB44314
